Transcription factor: ZNF717 (zinc finger protein 717)
Species: Homo sapiens
Database: ChEA3 tissue library, heart
Content: genes co-expressed with the factor in samples of this tissue

Co-expressed genes (300):
NAALADL2, ZNF559-ZNF177, BCLAF3, ZNF573, ZNF225, RP11-568K15.1, CAPS2, STX17, ZNF442, EFCAB3, DTWD1, NSUN6, HLA-L, IFT38, SMIM8, CTD-2554C21.2, DISC1, CREB1, RP5-1021I20.4, CCDC148, PRKG1, ZRANB1, DNAI4, PRR4, RP11-252A24.2,
RP11-646I6.3, ZNF736, CFAP70, SUGT1, ZNF529, P2RX7, POLR1HASP, LINC01347, AKAP13, TAOK1, CATSPERB, KIF27, GANC, CCDC146, TANGO6, FAM47E, KRT18P31, USH2A, RP11-226E21.4, SLC25A51, HYDIN, SULT1C5P, RRN3P1, ROCK1, LRRC37A17P,
LRRC37A15P, CA5B, RP11-153M7.3, SYT16, CC2D2B, ATOSA, TPH2, HYCC2, RP11-1023L17.1, KCNJ13, RAB11FIP2, TMEM62, PEX1, TTC21B, ZNF829, KIAA1614, GUSBP9, MCPH1, PARG, VDAC1P8, ZNF569, SNX18P3, GUSBP1, DNM1P46, MACROD2,
CECR7, RP11-308D16.2, MTERF1, AC156455.2, ADCY10P1, FAR2, LINC00680, ANKRD20A3P, SETMAR, UBE2Q2P1, GTF2IP7, ADAM20, ZNF154, TPTE2P2, UBE2Q2P2, SUZ12P1, LMLN, FAM186A, ZNF518A, INO80D, EML6, ZNF718, NCKAP1L, SMG1P6, CSPG4P11,
ZNF44, SLC22A4, SPATA17, SLC25A16, MCTP2, ULK4, RP3-449O17.1, PTEN, BEND7, BMS1P2, SMAD1, ZBTB35, BMS1P1, ZFAT, LILRB4, DYNAP, RP11-113D6.10, RP11-507M3.1, SPECC1L-ADORA2A, TMF1, SSPN, ARK2N, ANKRD20A8P, ZNF536, AC007040.11,
ZNF283, JRK, TTC5, RPL23AP32, RP11-98J23.2, CERS6, MMAA, DIRC3, SDHAP1, ZNF790, SSTR2, HSD17B2, RP11-18B3.2, CCDC171, DUOX1, APIP, SCN1A, ABCB4, PARGP1, USP3, WDR89, SRGAP3, ITPRIPL2, SCIMP, TAC4,
TPTEP1, MOSMO, C12orf60, ADAP2, NUDT3, ZNF23, PTPN22, UHRF2P1, ZNF470, PLGLB1, PRELID2, ZNF546, HNRNPCP7, FGF14, CR1, ZNF550, SLC13A4, INSL6, GALNT11, DENND6A, TCTN2, PKD2L2, SLC9A9, BMS1P17, SHQ1,
CARINH, RCAN3, RP11-815J4.6, RAD52, LRRC7, CCDC32, SEC16B, ZNF19, SLC24A4, C1QTNF3-AMACR, CSNK1G1, FAM135B, ZNF410, KIAA2012, CCDC200, AC002429.5, CASP8AP2, FCRL3, ZNF322, OBI1, ERCC8, PIGB, FAM91A1, PUS7L, FER1L5,
GUSBP2, CSPG4P10, AP000769.1, GPATCH2L, NMNAT1, ALG14, ZNF433, AP4B1, CFAP44, TMEM144, FBXO25, TLCD4-RWDD3, DET1, PDXDC2P, SYNJ2BP, RSU1P3, CSNK1A1, BX004987.1, STARD13, SLC30A5, GK, RP11-504P24.3, NKAPP1, RPL18P10, RP11-295P9.13,
SHISAL2A, UBE2L2, MALL, LRRC77P, HSPA12A, LASP1NB, NFATC3, TRAF3IP3, ZNF337, RP1-274L7.4, OR2A9P, ACTG1P10, ZPR1P1, BRI3BP, AC006116.20, HAUS2, DFFB, ELOA, IGFL4, POLK, HSD3BP5, NBPF12, SCART1, CPN2, RDH16,
BP-2189O9.2, STXBP5, KCNB1, GNRHR, CIBAR1, BBS12, GOLGA8R, RPSAP36, FLG, RRN3P2, SP110, KRT18P60, ACVR2A, FAM153B, HMGN2P46, CTD-2026D20.3, SCN3A, KIZ, ALG10, STXBP4, BEND3P3, SLC35F4, RP11-381O7.3, HAPSTR1, KIF13B,
LRRC8B, CDC14A, ABCB1, LRRD1, BMS1P4, CHL1, RP5-867C24.1, AC092835.2, RPL23AP53, RP4-631H13.6, ZNF490, ANKRD20A5P, NOL10, ZNF727, TPH1, PRPF18, TEX35, SCAMP1, RP11-23J9.7, CYP4F11, AC093642.5, ZNF267, RP11-174O3.3, FLACC1, FAM153CP
